Gene set: Acute Lymphocytic Leukemia
Species: Homo sapiens
Database: Harmonizome dataset DisGeNET Gene-Disease Associations
Description: A lymphoblastic leukemia that is characterized by over production of lymphoblasts. (Human Disease Ontology, DOID_9952)
Link: https://www.disgenet.org/browser/0/1/0/C0023449
Set type: disease
Association: gene-disease associations curated from genetic association studies
Measurement: genetic association by data aggregation from genome-wide association and other genetic association studies

Genes (1185):
A1CF, A2ML1, ABCA3, ABCB1, ABCB4, ABCB5, ABCB6, ABCC1, ABCC11, ABCC2, ABCC3, ABCC4, ABCC5, ABCC8, ABCG2, ABL1, ABO, ACCS, ACKR3, ACSS2, ACTB, ACTG1, ACTN4, ADA, ADAMTS13,
ADAMTSL4, ADAMTSL5, ADIPOQ, ADM, ADRA1A, ADRA2B, ADRB2, AFF1, AFF2, AFF3, AFF4, AFM, AGO2, AHR, AICDA, AIF1L, AKR1B1, AKR1C3, AKT1, ALB, ALK, ALPI, ALPP, AMN, ANP32B,
ANPEP, ANXA2, ANXA5, APAF1, APRT, AREG, ARHGAP24, ARHGEF1, ARHGEF12, ARID5B, ARPP21, ARR3, ASIP, ASNS, ASPA, ASPG, ASPM, ASRGL1, ASS1, ATAD1, ATF7IP, ATG5, ATIC, ATM, ATN1,
ATP11A, ATR, ATRAID, ATRX, AURKA, AURKB, AUTS2, AVEN, B2M, B3GAT1, BAALC, BACH2, BAG4, BAK1, BAX, BCL10, BCL11A, BCL11B, BCL2, BCL2L11, BCL6, BCL9, BCR, BECN1, BHMT,
BIRC2, BIRC5, BIRC6, BLID, BLM, BLNK, BLVRB, BMI1, BMP4, BMP6, BRAF, BRCA1, BRD2, BRINP1, BRS3, BTG1, BTK, BTLA, BUB1, C3, CALCA, CALCR, CALM1, CALM2, CALM3,
CALR, CAMP, CAPG, CARD8, CASC3, CASP10, CASP2, CASP3, CASP8, CASP8AP2, CASR, CAT, CAV3, CBFA2T3, CBFB, CBL, CBLB, CBS, CCAR2, CCK, CCL2, CCL21, CCL22, CCL3, CCL4,
CCN1, CCN2, CCNA1, CCNC, CCND1, CCND2, CCND3, CCR5, CCR7, CCR9, CD14, CD160, CD19, CD1D, CD2, CD200, CD22, CD27, CD274, CD28, CD33, CD34, CD36, CD37, CD38,
CD40, CD40LG, CD44, CD46, CD47, CD48, CD5, CD52, CD55, CD58, CD59, CD6, CD69, CD7, CD70, CD72, CD79A, CD79B, CD80, CD82, CD83, CD86, CD99, CDH11, CDH13,
CDK2, CDK4, CDK6, CDK9, CDKN1A, CDKN1B, CDKN1C, CDKN2A, CDKN2B, CDKN2C, CDKN2D, CDX2, CEACAM1, CEACAM3, CEACAM4, CEACAM5, CEACAM6, CEACAM7, CEACAM8, CEBPA, CEBPE, CEL, CEP72, CERS6, CES1,
CFB, CFL1, CFLAR, CHEK1, CHI3L1, CHRM3, CHRNA4, CHST9, CIB1, CIB2, CILK1, CISH, CKS1B, CKS2, CLCF1, CLEC12A, CLEC4D, CLOCK, CMPK2, CNDP2, CNTFR, CNTNAP1, COBL, COIL, COL18A1,
COLEC10, COMMD3-BMI1, CORO1A, COX8A, CR1, CREB1, CREBBP, CREBRF, CRHR1, CRKL, CRLF2, CRYZ, CSF1, CSF1R, CSF2, CSF3, CSF3R, CSN2, CST3, CTCF, CTCFL, CTLA4, CTNNB1, CTSG, CTTN,
CXADR, CXCL10, CXCL12, CXCL13, CXCL8, CXCR3, CXCR4, CXCR5, CXCR6, CYBB, CYFIP1, CYLD, CYP1A1, CYP1B1, CYP2B6, CYP2C19, CYP2D6, CYP2E1, CYP3A4, CYP3A5, CYP4F3, DACT1, DAP, DAZAP1, DCC,
DCK, DCTN6, DDC, DDR1, DDX41, DDX51, DEFB1, DEK, DERL1, DHFR, DHX15, DHX32, DICER1, DKK2, DKK3, DLEU7, DLL1, DLX3, DNER, DNM2, DNMT1, DNMT3A, DNTT, DOCK8, DPP4,
DPYD, DUSP7, DUX4, E2F1, EBF1, EBI3, EBP, EDNRA, EDNRB, EEF1E1, EFNB1, EFS, EGF, EGFR, EGR1, EIF2AK2, EIF2AK4, EIF3A, EIF4E, EIF5A, ELANE, ELF3, ELK1, ELK3, ELN,
ELP2, ELSPBP1, EMCN, ENDOU, ENG, ENO2, EP300, EPHA1, EPHA3, EPHB2, EPHB4, EPHX1, EPO, EPOR, ERBB2, ERCC1, ERCC2, ERG, ERVW-1, ESR1, ETFA, ETS1, ETV6, EVPL, EWSR1,
EXOSC6, EXT1, EZH2, F10, F2, F2R, F3, F8, F9, FABP3, FADD, FADS1, FANCB, FANCC, FANCL, FAP, FAS, FAT1, FBLIM1, FBRS, FBXL2, FBXL5, FBXO8, FBXW7, FCGR2B,
FCGRT, FCRL1, FDXR, FER, FGF2, FGFR1, FH, FHIT, FLI1, FLII, FLT1, FLT3, FLT3LG, FLT4, FMN2, FN1, FOLH1, FOS, FOSB, FOXM1, FOXO1, FOXO3, FOXP1, FPGS, FSCN1,
FUS, FUT4, G6PD, GAD1, GAPDH, GART, GAS6, GATA1, GATA2, GATA3, GATA4, GCSAM, GDF10, GEM, GFER, GFI1, GFI1B, GGH, GGT1, GGTLC3, GH1, GIPC2, GLI2, GLI3, GLS,
GLS2, GML, GNA15, GNB1, GNG11, GOPC, GORASP1, GPER1, GPR132, GPR42, GPT, GRIA1, GRIK2, GSK3B, GSTK1, GSTM1, GSTM2, GSTM3, GSTP1, GSTT1, GYPA, GYPB, GYPE, GZMA, GZMB,
H2AZ1, H2BC12L, H4C1, H4C11, H4C12, H4C13, H4C14, H4C15, H4C16, H4C2, H4C3, H4C4, H4C5, H4C6, H4C8, H4C9, HAL, HAP1, HAVCR2, HCST, HDAC1, HDAC2, HDAC3, HDAC4, HDAC5,
HDAC6, HDAC7, HDAC9, HDC, HERPUD1, HFE, HIC1, HIF1A, HK1, HLA-A, HLA-B, HLA-C, HLA-DPB1, HLA-DQA1, HLA-DQB1, HLA-DRA, HLA-DRB1, HLF, HLX, HMGA2, HMGB1, HMMR, HMOX1, HNF4A, HOXA10,
HOXA5, HOXA9, HOXB1, HOXB2, HOXB3, HOXB4, HOXB5, HOXB6, HOXB7, HOXB8, HOXB9, HOXD4, HPGDS, HPR, HPRT1, HPSE, HPSE2, HRAS, HSP90AA1, HSPA4, HSPA5, HSPB1, HSPB2, HSPB3, IAPP,
ICAM1, IDH1, IDH2, IFI27, IFNA1, IFNA13, IFNB1, IFNG, IGF1, IGF1R, IGF2, IGF2BP1, IGF2BP2, IGF2BP3, IGFBP1, IGFBP2, IGFBP3, IGFBP4, IGFBP7, IGH, IGK, IGL, IKZF1, IKZF5, IL10,
IL11, IL12A, IL12B, IL15, IL16, IL17C, IL17D, IL18, IL18R1, IL1A, IL1B, IL1RN, IL2, IL23A, IL24, IL27, IL2RA, IL3, IL33R, IL3RA, IL4, IL6, IL6ST, IL7, IL7R,
IMPACT, ING2, INPP5D, INSR, IRF1, IRF3, IRF4, IRS1, IRS4, ISG20, ISYNA1, ITGA4, ITGAM, ITGB1, ITPA, ITPR1, JAK1, JAK2, JAK3, JMJD1C, JUN, JUNB, JUND, KAT2A, KAT6A,
KCNH2, KDM3B, KDM5A, KDM5B, KDR, KIR2DL1, KIR2DS1, KIR3DL1, KIR3DL2, KIT, KITLG, KLF4, KLHL1, KLRC4-KLRK1, KLRK1, KMT2A, KMT2B, KMT2C, KMT2D, KNL1, KRAS, KRT20, KRT7, LAMC2, LAMTOR1,
LAT2, LBH, LBR, LCK, LCN2, LEF1, LEP, LEPR, LETMD1, LGALS1, LGALS3, LHX4, LIG4, LILRB2, LIPA, LMNA, LMO1, LMO2, LOC102723407, LOC102724334, LOC102724560, LOC102724971, LPA, LPAR2, LPL,
LRP1, LRPPRC, LSS, LTA, LTB, LY96, LYL1, LYN, MAFK, MAGT1, MAML2, MAOA, MAP2K1, MAP2K2, MAP2K7, MAP3K10, MAP3K12, MAP3K20, MAP3K7, MAPK1, MAPK3, MAPK8, MAPRE1, MAPT, MARCKS,
MARCKSL1, MBD2, MBL2, MBP, MCL1, MCM2, MDK, MDM2, MDM4, MECOM, MEF2C, MEF2D, MEFV, MEIS1, MERTK, METTL14, METTL3, MFAP1, MLC1, MLH1, MLLT1, MLLT10, MLLT3, MME, MMP1,
MMP9, MOCOS, MOGS, MOS, MPL, MPO, MPP1, MPRIP, MPST, MRE11, MRPL28, MS4A1, MSC, MSH2, MSH3, MSH6, MSI2, MSLN, MSR1, MSTO1, MT-CO2, MTAP, MTHFD1, MTHFR, MTOR,
MTR, MTRR, MTTP, MTX1, MUC1, MVP, MXD3, MYB, MYC, MYDGF, MYH11, NAAA, NAMPT, NAT1, NAT2, NAT9, NBN, NCAM1, NCOR1, NEDD8, NEDD9, NELL1, NET1, NEU3, NFATC2,
NFIL3, NFKB1, NFKB2, NGFR, NKX3-1, NLRP2, NLRP3, NME1, NMU, NNMT, NOL3, NOS3, NOTCH1, NOTCH2, NOTCH3, NPM1, NQO1, NR0B2, NR1H2, NR1I2, NR1I3, NR2C2, NR3C1, NRAS, NRP1,
NRXN1, NSD2, NT5C2, NT5E, NTRK1, NUDC, NUDT15, NUP214, NUP88, NXT1, OPN1LW, OPN1SW, OPRK1, OPRM1, OTC, P2RY14, P2RY8, P4HB, PACRG, PACSIN2, PAEP, PAG1, PAM, PARN, PARP9,
PAX5, PBX1, PBX4, PCBP4, PCDH10, PCDH17, PCNA, PCSK9, PDE1A, PDGFB, PDGFRA, PDGFRB, PDIK1L, PDLIM5, PDLIM7, PECAM1, PER3, PGF, PGP, PHC1, PHF2, PIAS2, PICALM, PIGL, PIK3CA,
PIK3CB, PIK3CD, PIK3CG, PIK3R3, PIM1, PIM2, PIP4K2A, PKD2L1, PLA2G15, PLAAT4, PLAT, PLCG2, PLEKHG2, PLK1, PLK4, PMAIP1, PMEL, PML, PMS2, PNN, PNP, PNPLA3, POLD1, POLG2, POMC,
POTEF, POU5F1, PPARA, PPIF, PPP1R13B, PPP1R13L, PRAME, PRDM16, PRDM2, PRDM9, PRDX4, PRF1, PRKAA1, PRKAA2, PRKAB1, PRKAR1A, PRKCA, PRKCB, PRKN, PRMT1, PRMT5, PROM1, PRPS1, PRRC1, PRRT2,
PRSS1, PSG2, PSMB6, PSMD12, PSMD9, PTEN, PTGS2, PTK2B, PTK7, PTP4A3, PTPA, PTPN11, PTPN6, PTPRA, PTPRC, PTPRG, PTPRO, PVR, QRSL1, RAB40B, RAG1, RAG2, RALGAPB, RANBP17, RAP1GDS1,
RARA, RASGRP1, RASSF1, RASSF10, RASSF6, RB1, RBBP4, RBM45, RBPJ, RCSD1, REG1A, RELA, REN, RFC1, RIN2, RIPK3, RIT1, RMDN1, RMDN2, RMDN3, RNF20, ROPN1L, ROR1, RPL22, RPSA,
RTEL1, RUNX1, RUNX1T1, RUNX2, RUNX3, S100A10, S100A4, S100A6, S100A8, S100A9, SACM1L, SALL4, SARDH, SCD, SCLY, SCT, SCYL1, SELE, SELPLG, SEPTIN11, SEPTIN4, SEPTIN5, SEPTIN6, SERPINC1, SERPINE1,
SET, SETD2, SETDB2, SFTPD, SH2B3, SHMT1, SIAH2, SIRT1, SIX6, SLA, SLC12A9, SLC19A1, SLC25A1, SLC27A4, SLC27A5, SLC28A3, SLC29A2, SLC6A8, SLCO1A2, SLCO6A1, SLIT2, SLX4IP, SMAD7, SMARCA1, SMARCB1,
SMCP, SMR3B, SMUG1, SMYD2, SNAP25, SNAP91, SNX2, SOAT1, SOCS1, SOD2, SORL1, SOS1, SOX11, SOX4, SPAG9, SPG7, SPHK2, SPI1, SPIDR, SPMAP2, SPP1, SPRY1, SQSTM1, SRL, SRSF2,
SSBP2, SST, SSTR4, STAP1, STAT1, STAT3, STAT5A, STAT5B, STC1, STEAP1, STIL, STMN1, SUB1, SYBU, SYCE1L, SYK, SYNE1, SYT1, TAC1, TACR1, TADA1, TAF15, TAL1, TARP, TAT,
TBC1D9, TBL1XR1, TCF12, TCF3, TCF4, TCF7, TCF7L1, TCF7L2, TCFL5, TCIM, TCL1A, TCL1B, TCOF1, TERF1, TERT, TES, TFIP11, TFR2, TFRC, TG, TGFB1, THBD, THPO, THY1, TICAM2,
TIMM8A, TIMP2, TLE1, TLR4, TLR9, TLX1, TLX3, TMED7, TMED7-TICAM2, TMEM132D, TMSB4X, TNF, TNFRSF13C, TNFRSF1A, TNFRSF4, TNFRSF8, TNFRSF9, TNFSF10, TNFSF13, TNFSF13B, TNFSF4, TNFSF8, TNMD, TOM1, TOP2A,
TP53, TP73, TPM3, TPMT, TPPP2, TRABD, TRB, TRD, TRG, TRIB1, TRIB2, TRIM13, TRIM24, TRIM33, TRPV1, TSGA10, TSLP, TSPAN16, TTC4, TWIST2, TXN, TYK2, TYMS, TYRO3, UBASH3B,
UBE2I, UBE2Q2, UCHL1, UCK2, UCN, UGT1A1, UHMK1, UHRF1, UMOD, UNG, USP33, USP7, VCP, VDR, VEGFA, VEGFC, VPREB1, VWF, WAC, WBP1L, WDHD1, WEE1, WLS, WNK1, WNT10B,
WNT16, WNT2B, WNT3A, WNT5A, WNT7A, WT1, WWOX, WWP1, XCL1, XPO1, XRCC1, XRCC3, XRCC5, YBX1, YY1, ZAP70, ZBTB16, ZBTB17, ZBTB7A, ZC4H2, ZCCHC7, ZDHHC23, ZEB1, ZEB2, ZFP36L1,
ZFP36L2, ZMAT4, ZMYND11, ZNF197, ZNF296, ZNF382, ZNF384, ZNF521, ZNF695, ZNRD2
